Phenotype: resistance to chemicals: increased (edelfosine)
Species: Saccharomyces cerevisiae S288C
Database: Saccharomyces Genome Database phenotype annotations
Parent terms: is a resistance to chemicals: increased

Genes whose perturbation gives this phenotype (266):
- ULS1: null, systematic mutation set PMID:23335509
- MYO5: null, systematic mutation set PMID:23335509
- VPS29: null, systematic mutation set PMID:23335509
- PPT1: null, systematic mutation set PMID:23335509
- COX23: null, systematic mutation set PMID:23335509
- ISC1: null, systematic mutation set PMID:23335509
- ATP5: null, systematic mutation set PMID:23335509
- COQ9: null, systematic mutation set PMID:23335509
- YLL044W: null, systematic mutation set PMID:23335509
- MRPL11: null, systematic mutation set PMID:23335509
- DIA1: null, systematic mutation set PMID:23335509
- VPS17: null, systematic mutation set PMID:23335509
- YBR099C: null, systematic mutation set PMID:23335509
- YNL171C: null, systematic mutation set PMID:23335509
- UFD4: null, systematic mutation set PMID:23335509
- RPL42A: null, systematic mutation set PMID:23335509
- RPL8B: null, systematic mutation set PMID:23335509
- ATP7: null, systematic mutation set PMID:23335509
- MSH2: null, systematic mutation set PMID:23335509
- ULA1 (Ula1p): null, systematic mutation set PMID:23335509
- SUB1: null, systematic mutation set PMID:23335509
- YML082W: null, systematic mutation set PMID:23335509
- OPI8: null, systematic mutation set PMID:23335509
- MLH1: null, systematic mutation set PMID:23335509
- AIM25: null, systematic mutation set PMID:23335509
- YNL184C: null, systematic mutation set PMID:23335509
- DIA4: null, systematic mutation set PMID:23335509
- AGP2: null, systematic mutation set PMID:23335509
- CAT5: null, systematic mutation set PMID:23335509
- MDM38: null, systematic mutation set PMID:23335509
- COQ3: null, systematic mutation set PMID:23335509
- RPS8A: null, systematic mutation set PMID:23335509
- SNX4: null, systematic mutation set PMID:23335509
- PEP8: null, systematic mutation set PMID:23335509
- UTH1: null, systematic mutation set PMID:23335509
- YAP7: null, systematic mutation set PMID:23335509
- GEM1: null, systematic mutation set PMID:23335509
- AEP2: null, systematic mutation set PMID:23335509
- LEM3: null, homozygous diploid, also displays resistance to miltefosine PMID:12842877; null, classical genetics PMID:16138904; null, systematic mutation set PMID:23335509
- RPL37A: null, systematic mutation set PMID:23335509
- MSY1 (tyrosine--tRNA ligase MSY1): null, systematic mutation set PMID:23335509
- VPS8: null, systematic mutation set PMID:23335509
- RSM19: null, systematic mutation set PMID:23335509
- DID4: null, systematic mutation set PMID:23335509
- PMS1: null, systematic mutation set PMID:23335509
- SUT2: null, systematic mutation set PMID:23335509
- LCB3: null, systematic mutation set PMID:23335509
- KES1: null, classical genetics PMID:23668914
- RRI2: null, systematic mutation set PMID:23335509
- MRPL38: null, systematic mutation set PMID:23335509
- TUF1: null, systematic mutation set PMID:23335509
- SEM1: null, systematic mutation set PMID:23335509
- GUP2 (putative O-acyltransferase): null, systematic mutation set PMID:23335509
- CNM67: null, systematic mutation set PMID:23335509
- STO1: null, systematic mutation set PMID:23335509
- PML39: null, systematic mutation set PMID:23335509
- IMG2: null, systematic mutation set PMID:23335509
- HMI1: null, systematic mutation set PMID:23335509
- MRPL10: null, systematic mutation set PMID:23335509
- YGP1: null, systematic mutation set PMID:23335509
- RCN1: null, systematic mutation set PMID:23335509
- RCY1: null, systematic mutation set PMID:23335509
- RRT2: null, systematic mutation set PMID:23335509
- SRN2: null, systematic mutation set PMID:23335509
- SKG3: null, systematic mutation set PMID:23335509
- INH1: null, systematic mutation set PMID:23335509
- YNL228W: null, systematic mutation set PMID:23335509
- BUD26: null, systematic mutation set PMID:23335509
- GAT1: null, systematic mutation set PMID:23335509
- RPL19A: null, systematic mutation set PMID:23335509
- BSD2 (Bsd2p): null, systematic mutation set PMID:23335509
- VPS35: null, systematic mutation set PMID:23335509
- SGF11: null, systematic mutation set PMID:23335509
- GIM5: null, systematic mutation set PMID:23335509
- PMT2 (dolichyl-phosphate-mannose-protein mannosyltransferase PMT2): null, systematic mutation set PMID:23335509
- YRA2 (Yra2p): null, systematic mutation set PMID:23335509
- EMI1: null, systematic mutation set PMID:23335509
- MTF1: null, systematic mutation set PMID:23335509
- MSB1: null, systematic mutation set PMID:23335509
- TLG2: null, systematic mutation set PMID:23335509
- BUD17 (putative pyridoxal kinase BUD17): null, systematic mutation set PMID:23335509
- SSA3: null, systematic mutation set PMID:23335509
- COX16: null, systematic mutation set PMID:23335509
- PET122: null, systematic mutation set PMID:23335509
- NRG2 (Nrg2p): null, systematic mutation set PMID:23335509
- MSF1 (phenylalanine--tRNA ligase): null, systematic mutation set PMID:23335509
- RPL9B: null, systematic mutation set PMID:23335509
- RRG1: null, systematic mutation set PMID:23335509
- CAF130: null, systematic mutation set PMID:23335509
- RAP1: reduction of function, classical genetics, increased resistance to treatment with edelfosine PMID:37042812
- RBS1 (Rbs1p): null, systematic mutation set PMID:23335509
- BGL2: null, systematic mutation set PMID:23335509
- GYP6: null, systematic mutation set PMID:23335509
- MOG1: null, systematic mutation set PMID:23335509
- MCA1: null, systematic mutation set PMID:23335509
- SIR2: null, classical genetics, increased resistance to treatment with edelfosine PMID:37042812
- YPL080C: null, systematic mutation set PMID:23335509
- PAT1 (deadenylation-dependent mRNA-decapping factor PAT1): null, systematic mutation set PMID:23335509
- SET3 (histone-binding protein SET3): null, systematic mutation set PMID:23335509
- SLM3: null, systematic mutation set PMID:23335509
- DNM1: null, systematic mutation set PMID:23335509
- NUP170: null, systematic mutation set PMID:23335509
- MKS1: null, systematic mutation set PMID:23335509
- YNL170W: null, systematic mutation set PMID:23335509
- PLB2: null, systematic mutation set PMID:23335509
- PKP2: null, systematic mutation set PMID:23335509
- RPN4: null, systematic mutation set PMID:23335509
- MRP21: null, systematic mutation set PMID:23335509
- NOT5 (CCR4-NOT core subunit NOT5): null, systematic mutation set PMID:23335509
- TMA22: null, systematic mutation set PMID:23335509
- SWM2: null, systematic mutation set PMID:23335509
- MSR1: null, systematic mutation set PMID:23335509
- YMR084W: null, systematic mutation set PMID:23335509
- RSM25: null, systematic mutation set PMID:23335509
- DOC1: null, systematic mutation set PMID:23335509
- YDR417C: null, systematic mutation set PMID:23335509
- VPS1: null, systematic mutation set PMID:23335509
- VPS9 (guanine nucleotide exchange factor VPS9): null, systematic mutation set PMID:23335509
- YDR442W: null, systematic mutation set PMID:23335509
- MLP1: null, systematic mutation set PMID:23335509
- RPN14: null, systematic mutation set PMID:23335509
- AIM10: null, systematic mutation set PMID:23335509
- PTC7: null, systematic mutation set PMID:23335509
- RPL6B: null, systematic mutation set PMID:23335509
- BRO1: null, systematic mutation set PMID:23335509
- MGM101: null, systematic mutation set PMID:23335509
- SXM1: null, systematic mutation set PMID:23335509
- CDH1 (Cdh1p): null, systematic mutation set PMID:23335509
- PTC6: null, systematic mutation set PMID:23335509
- RAD14: null, systematic mutation set PMID:23335509
- RUB1: null, systematic mutation set PMID:23335509
- POR1: null, systematic mutation set PMID:23335509
- DID2: null, systematic mutation set PMID:23335509
- NOP12: null, systematic mutation set PMID:23335509
- RLM1: null, systematic mutation set PMID:23335509
- MSS51: null, systematic mutation set PMID:23335509
- MRT4: null, systematic mutation set PMID:23335509
- YDR042C: null, systematic mutation set PMID:23335509
- COQ6: null, systematic mutation set PMID:23335509
- APJ1: null, systematic mutation set PMID:23335509
- SVP26: null, systematic mutation set PMID:23335509
- HDA2: null, systematic mutation set PMID:23335509
- VPS4: null, classical genetics PMID:16138904; null, systematic mutation set PMID:23335509
- ATG26: null, systematic mutation set PMID:23335509
- RPL21A: null, systematic mutation set PMID:23335509
- YPS7: null, systematic mutation set PMID:23335509
- PBA1: null, systematic mutation set PMID:23335509
- SOV1: null, systematic mutation set PMID:23335509
- ATP18: null, systematic mutation set PMID:23335509
- YPT7: null, systematic mutation set PMID:23335509
- UBP8: null, systematic mutation set PMID:23335509
- IRC19 (Irc19p): null, systematic mutation set PMID:23335509
- KEX2: null, systematic mutation set PMID:23335509
- END3: null, systematic mutation set PMID:23335509
- HIS2: null, systematic mutation set PMID:23335509
- SYO1: null, systematic mutation set PMID:23335509
- IFM1: null, systematic mutation set PMID:23335509
- GCN2: null, systematic mutation set PMID:23335509
- KEX1: null, systematic mutation set PMID:23335509
- CPR3 (peptidylprolyl isomerase CPR3): null, systematic mutation set PMID:23335509
- PDE2: null, systematic mutation set PMID:23335509
- VPS52: null, systematic mutation set PMID:23335509
- YLH47 (Ylh47p): null, systematic mutation set PMID:23335509
- RRG9: null, systematic mutation set PMID:23335509
- CSI1 (Csi1p): null, systematic mutation set PMID:23335509
- RPL1B: null, systematic mutation set PMID:23335509
- ACE2 (DNA-binding transcription factor ACE2): null, systematic mutation set PMID:23335509
- VPS24: null, systematic mutation set PMID:23335509
- RAD57: null, systematic mutation set PMID:23335509
- EAF6: null, systematic mutation set PMID:23335509
- MRPS8: null, systematic mutation set PMID:23335509
- SWF1: null, systematic mutation set PMID:23335509
- ALO1: null, systematic mutation set PMID:23335509
- EXO1: null, systematic mutation set PMID:23335509
- MRPL35: null, systematic mutation set PMID:23335509
- ALG8: null, systematic mutation set PMID:23335509
- GPM3 (phosphoglycerate mutase family protein GPM3): null, systematic mutation set PMID:23335509
- AGP3: null, systematic mutation set PMID:23335509
- AAT2: null, systematic mutation set PMID:23335509
- KTR7: null, systematic mutation set PMID:23335509
- KNH1: null, systematic mutation set PMID:23335509
- YTA12: null, systematic mutation set PMID:23335509
- POC4: null, systematic mutation set PMID:23335509
- ADD66: null, systematic mutation set PMID:23335509
- EGD2: null, systematic mutation set PMID:23335509
- STP22: null, systematic mutation set PMID:23335509
- SSM4: null, systematic mutation set PMID:23335509
- DOT5: null, systematic mutation set PMID:23335509
- SNI445: null, systematic mutation set PMID:23335509
- SSF1: null, systematic mutation set PMID:23335509
- COX6: null, systematic mutation set PMID:23335509
- COX19: null, systematic mutation set PMID:23335509
- CYT1: null, systematic mutation set PMID:23335509
- ARX1: null, systematic mutation set PMID:23335509
- VAM10: null, systematic mutation set PMID:23335509
- TIR2 (putative GPI-anchored mannoprotein): null, systematic mutation set PMID:23335509
- RHO4: null, systematic mutation set PMID:23335509
- MRP7: null, systematic mutation set PMID:23335509
- RPL33B (60S ribosomal protein eL33 RPL33B): null, systematic mutation set PMID:23335509
- STE24 (zinc metalloprotease): null, systematic mutation set PMID:23335509
- LIN1: null, systematic mutation set PMID:23335509
- YHC3: null, systematic mutation set PMID:23335509
- ATP4: null, systematic mutation set PMID:23335509
- MRPL33: null, systematic mutation set PMID:23335509
- YDL062W: null, systematic mutation set PMID:23335509
- MFA2: null, systematic mutation set PMID:23335509
- CCZ1: null, systematic mutation set PMID:23335509
- ATP25: null, systematic mutation set PMID:23335509
- DRS2: null, classical genetics PMID:16138904; null, systematic mutation set PMID:23335509; null, classical genetics PMID:23668914
- TVS1: null, systematic mutation set PMID:23335509
- CSN9: null, systematic mutation set PMID:23335509
- YML108W: null, systematic mutation set PMID:23335509
- UAF30: null, systematic mutation set PMID:23335509
- NST1: null, systematic mutation set PMID:23335509
- MSN2: null, systematic mutation set PMID:23335509
- DOA4: null, systematic mutation set PMID:23335509
- MRP20: null, systematic mutation set PMID:23335509
- TGS1: null, systematic mutation set PMID:23335509
- DNF2: null, systematic mutation set PMID:23335509
- ATP20: null, systematic mutation set PMID:23335509
- UBS1: null, systematic mutation set PMID:23335509
- MSH1: null, systematic mutation set PMID:23335509
- YDR114C: null, systematic mutation set PMID:23335509
- SPO7: null, systematic mutation set PMID:23335509
- PPA2: null, systematic mutation set PMID:23335509
- RSM7: null, systematic mutation set PMID:23335509
- ATP14: null, systematic mutation set PMID:23335509
- ALG6: null, systematic mutation set PMID:23335509
- DJP1: null, systematic mutation set PMID:23335509
- YDL118W: null, systematic mutation set PMID:23335509
- RAD18: null, systematic mutation set PMID:23335509
- ATG36: null, systematic mutation set PMID:23335509
- VPS20: null, systematic mutation set PMID:23335509
- MRPL15: null, systematic mutation set PMID:23335509
- PET8 (Pet8p): null, systematic mutation set PMID:23335509
- NCR1: null, classical genetics PMID:16138904
- LDB17: null, systematic mutation set PMID:23335509
- CBS2: null, systematic mutation set PMID:23335509
- SIR4: null, systematic mutation set PMID:23335509; null, classical genetics, increased resistance to treatment with edelfosine PMID:37042812
- YTA7: null, systematic mutation set PMID:23335509
- TMA23: null, systematic mutation set PMID:23335509
- EDC3: null, systematic mutation set PMID:23335509
- YNR005C: null, systematic mutation set PMID:23335509
- ADH3: null, systematic mutation set PMID:23335509
- YLR202C: null, systematic mutation set PMID:23335509
- RPO41: null, systematic mutation set PMID:23335509
- RPL23A: null, systematic mutation set PMID:23335509
- HPC2 (Hpc2p): null, systematic mutation set PMID:23335509
- RPL37B: null, systematic mutation set PMID:23335509
- GLO3: null, systematic mutation set PMID:23335509
- ECM22: null, systematic mutation set PMID:23335509
- TOM1 (E3 ubiquitin-protein ligase TOM1): null, systematic mutation set PMID:23335509
- ACL4: null, systematic mutation set PMID:23335509
- ATP23: null, systematic mutation set PMID:23335509
- DIT1: null, systematic mutation set PMID:23335509
- ATG20: null, classical genetics PMID:16138904; null, systematic mutation set PMID:23335509
- SIR1: null, systematic mutation set PMID:23335509
- VPS3: null, systematic mutation set PMID:23335509
- YSY6: null, systematic mutation set PMID:23335509
- BLM10: null, systematic mutation set PMID:23335509
- UBP2: null, systematic mutation set PMID:23335509
- YOR186W: null, systematic mutation set PMID:23335509
- BUL2: null, systematic mutation set PMID:23335509
- VPS27: null, systematic mutation set PMID:23335509
- CST6: null, systematic mutation set PMID:23335509
- SIR3: null, systematic mutation set PMID:23335509; null, classical genetics, increased resistance to treatment with edelfosine PMID:37042812
